# mitochondrial protein processing

Organism: Xenopus laevis
Source: Gene Ontology annotations
Aspect: biological process
Evidence codes: IEA electronic annotation

The peptide cleavage of mitochondrial proteins, including cleavage contributing to their import.

Genes annotated directly (2):
- yme1l1.L (YME1 like 1 ATPase L homeolog): acts upstream of or within, IEA
- yme1l1.S (YME1 like 1 ATPase S homeolog): acts upstream of or within, IEA

Identifier: GO:0034982
Parent terms: is a protein processing
